# gga-miR-12219-3p

Organism: Gallus gallus
Source: miRDB v6.0
Method: targets predicted by MirTarget, scored from 50 to 100; a score above 80 is most likely real

Predicted targets, score 80 to 90 (6):
NAA25 KLHL2 TMEM50B ATP2B1 PLA2G4EL2 KIF1B

Transcript models since retired from RefSeq, score 80 or more (1):
XM_015285300
